Gene list: hippocampus
Species: Homo sapiens
Database: Harmonizome dataset GAD Gene-Disease Associations
Description: A curved elongated ridge that extends over the floor of the descending horn of each lateral ventricle of the brain and consists of gray matter covered on the ventricular surface with white matter; The hippocampus is a part of the temporal lobe, which has a well established role in learning, memory and emotion. (BRENDA Tissue and Enzyme Source Ontology, BTO_0000601)
Set type: disease
Association: gene-disease associations curated from genetic association studies
Measurement: genetic association by data aggregation from genome-wide association and other genetic association studies

Genes (29):
ARSB, ASTN2, AVEN, CDH10, CDH13, CHRM5, DPP4, DTHD1, EFNA5, GRM3, HLCS, HMGA2, IPMK, IPO9, MAGI2, MAL2, MROH8, MSRB3, OR6X1, PRAMEF16, PRAMEF17, PRDM5, PRUNE2, RPN2, RUFY3,
SCFD1, SCN8A, ZBP1, ZNF717
